Gene set: GOBP_REGULATION_OF_HETEROCHROMATIN_FORMATION
Species: Homo sapiens
Database: MSigDB 2026.2.Hs, GO biological process
Description: regulation of heterochromatin formation
Exact source: GO:0031445

Members (13):
BAZ1A CDK2 DNMT3L DYRK1A ELANE ERI1 ERI2 ERI3 KMT2A PADI4 PHF2 PHF8 TPR
